Organism: Homo sapiens
Source: Gene Ontology annotations
Aspect: molecular function
Evidence codes: EXP inferred from experiment; IBA biological aspect of ancestor; IDA direct assay; IEA electronic annotation; ISS sequence or structural similarity; NAS non-traceable author statement; TAS traceable author statement

Genes annotated directly (5):
- LOX (lysyl oxidase): enables, TAS PMID:1352776; EXP PMID:26838787; IDA PMID:31152061; IEA; 2 more
- LOXL1 (lysyl oxidase like 1): enables, IEA; ISS; IBA
- LOXL2 (lysyl oxidase like 2): enables, IDA PMID:23319596; IDA PMID:25959397; IDA PMID:27735137; IDA PMID:29581294; 2 more
- LOXL3 (lysyl oxidase like 3): enables, NAS PMID:11284725; IDA PMID:28065600; IEA; IBA
- LOXL4 (lysyl oxidase like 4): enables, IDA PMID:14551188; IEA; IBA

GO term: protein-lysine 6-oxidase activity
Catalysis of the reaction: L-lysyl-[protein] + O2 + H2O = (S)-2-amino-6-oxohexanoyl-[protein] + H2O2 + NH4+.
Identifier: GO:0004720
Parent terms: is a oxidoreductase activity, acting on the CH-NH2 group of donors, oxygen as acceptor; is a catalytic activity, acting on a protein
